Set: hox
Species: Homo sapiens
Database: Harmonizome dataset GeneRIF Biological Term Annotations
Set type: biological term
Association: gene-biological term associations from literature-supported statements describing functions of genes
Measurement: association by literature curation

Genes (58):
- WT1 (WT1 transcription factor)
- KDM6A (lysine demethylase 6A)
- KDM5A (lysine demethylase 5A)
- PBX1 (PBX homeobox 1)
- ITGA5 (integrin subunit alpha 5)
- HOXD10 (homeobox D10)
- HOXB13 (homeobox B13)
- HOXB4 (homeobox B4)
- PARP1 (poly(ADP-ribose) polymerase 1)
- EZH2 (enhancer of zeste 2 polycomb repressive complex 2 subunit)
- PHF1 (PHD finger protein 1)
- WDR5 (WD repeat domain 5)
- HOXA9 (homeobox A9)
- CDX2 (caudal type homeobox 2)
- HOXA7 (homeobox A7)
- KMT2A (lysine methyltransferase 2A)
- BRPF1 (bromodomain and PHD finger containing 1)
- MALAT1 (metastasis associated lung adenocarcinoma transcript 1)
- ITGB1 (integrin subunit beta 1)
- LMO2 (LIM domain only 2)
- GDF11 (growth differentiation factor 11)
- TLX1 (T cell leukemia homeobox 1)
- BMI1 (BMI1 proto-oncogene, polycomb ring finger)
- PCSK5 (proprotein convertase subtilisin/kexin type 5)
- HOXB5 (homeobox B5)
- HOXA11 (homeobox A11)
- KAT6A (lysine acetyltransferase 6A)
- NUP98 (nucleoporin 98 and 96 precursor)
- HOXB1 (homeobox B1)
- RUNX1 (RUNX family transcription factor 1)
- TFAP2A (transcription factor AP-2 alpha)
- HOXB3 (homeobox B3)
- HOXA13 (homeobox A13)
- ASH1L (ASH1 like histone lysine methyltransferase)
- ACTB (actin beta)
- HOXA10 (homeobox A10)
- MN1 (MN1 proto-oncogene, transcriptional regulator)
- TASP1 (taspase 1)
- MEIS1 (Meis homeobox 1)
- HOXD9 (homeobox D9)
- HOTAIR (HOX transcript antisense RNA)
- GMNN (geminin DNA replication inhibitor)
- HOXB2 (homeobox B2)
- ZBTB16 (zinc finger and BTB domain containing 16)
- HOXC13 (homeobox C13)
- ITGB3 (integrin subunit beta 3)
- AFF1 (ALF transcription elongation factor 1)
- HOXA@ (homeobox A cluster)
- NCOA2 (nuclear receptor coactivator 2)
- NPM1 (nucleophosmin 1)
- H19 (H19 imprinted maternally expressed transcript)
- HOXA5 (homeobox A5)
- HOXD3 (homeobox D3)
- MIR10A (microRNA 10a)
- ASB2 (ankyrin repeat and SOCS box containing 2)
- MEN1 (menin 1)
- HOXB6 (homeobox B6)
- HOXB7 (homeobox B7)
